Pathway: IL6
Species: Homo sapiens
Database: NetPath, ConsensusPathDB

Genes (74):
STAT1, GAB2, MAP2K1, BAD, SGK1, VAV1, HNRNPA1, BTK, MAP2K6, IL6ST, RAC1, DAXX, JAK2, IL6R, IL6, HDAC1, NFKB1, MAPK1, MAP2K2, BMX, EIF2A, FOXO4, NLK, JAK1, SOCS3,
MAP3K7, AKT1, GAB1, CD40, SHC1, RB1, PRKCD, HRAS, PIK3R2, FYN, ERBB3, PIK3R1, PTPN11, FOXO1, GRB2, EP300, PTK2B, NCOA1, STAT5A, CDK9, HSPB1, HSP90AA1, PIAS3, PLCG1, TEC,
EIF4E, RPS6KB1, FOS, JUN, TYK2, CREBBP, MAPK3, FGR, CBL, AR, LYN, HCK, MAPK14, SOS1, STAT5B, GSK3B, MAP2K4, MAPK8, MAP3K4, CEBPB, FOXO3, STAT3, EIF4EBP1, ERBB2
